Organism: Homo sapiens
Source: miEAA, miRTarBase mature

microRNAs (1):
hsa-miR-142-5p

microRNA set: Becn1
